extrinsic component of mitochondrial outer membrane (GO:0031315)
Homo sapiens, miEAA, GO Annotations indirect mature

microRNAs (81):
- hsa-miR-17-5p
- hsa-miR-1285-3p
- hsa-miR-130b-3p
- hsa-miR-6884-3p
- hsa-miR-6512-3p
- hsa-miR-4260
- hsa-miR-20a-5p
- hsa-miR-939-3p
- hsa-miR-486-3p
- hsa-miR-181b-5p
- hsa-miR-2054
- hsa-miR-766-3p
- hsa-miR-1227-5p
- hsa-miR-612
- hsa-miR-106b-5p
- hsa-miR-2467-3p
- hsa-miR-4671-3p
- hsa-miR-5690
- hsa-miR-576-5p
- hsa-miR-92a-1-5p
- hsa-miR-651-3p
- hsa-miR-615-3p
- hsa-miR-3678-3p
- hsa-miR-769-3p
- hsa-miR-5681a
- hsa-miR-3187-5p
- hsa-miR-6716-5p
- hsa-miR-99a-5p
- hsa-miR-454-3p
- hsa-miR-324-3p
- hsa-miR-301a-3p
- hsa-miR-510-3p
- hsa-miR-661
- hsa-miR-365b-3p
- hsa-miR-6720-5p
- hsa-miR-4295
- hsa-miR-6729-5p
- hsa-miR-3666
- hsa-miR-760
- hsa-miR-296-3p
- hsa-miR-508-5p
- hsa-miR-4486
- hsa-miR-365a-3p
- hsa-miR-5189-5p
- hsa-miR-18a-3p
- hsa-miR-106a-5p
- hsa-miR-4263
- hsa-miR-6730-5p
- hsa-miR-26b-5p
- hsa-miR-4259
- hsa-miR-382-5p
- hsa-miR-4738-3p
- hsa-miR-106a-3p
- hsa-miR-18a-5p
- hsa-miR-24-3p
- hsa-miR-1287-5p
- hsa-miR-301b-3p
- hsa-miR-100-5p
- hsa-miR-20b-5p
- hsa-miR-450a-1-3p
- hsa-miR-148b-5p
- hsa-miR-488-3p
- hsa-miR-653-3p
- hsa-miR-130a-3p
- hsa-miR-519d-3p
- hsa-miR-519a-3p
- hsa-miR-519c-3p
- hsa-miR-4799-5p
- hsa-miR-4793-3p
- hsa-miR-526b-3p
- hsa-miR-495-5p
- hsa-miR-4724-5p
- hsa-miR-519b-3p
- hsa-miR-7703
- hsa-miR-93-5p
- hsa-miR-4649-5p
- hsa-miR-877-5p
- hsa-miR-653-5p
- hsa-miR-221-3p
- hsa-miR-6860
- hsa-miR-6849-3p
